Organism: Drosophila melanogaster
Source: Alliance of Genome Resources disease annotations
Evidence codes: IEA electronic annotation

Associated genes (35):
- ARY (Aldo-keto reductase on Y): marker via orthology, IEA based on AKR1C3 (Hsa)
- BNIP3 (BNIP3): marker via orthology, IEA based on BNIP3 (Hsa)
- C901 (C901): implicated via orthology, IEA based on NOTCH4 (Hsa)
- CG10863 (uncharacterized protein): marker via orthology, IEA based on AKR1C3 (Hsa)
- CG12951 (uncharacterized protein): marker via orthology, IEA based on KLK10 (Hsa)
- CG16749 (uncharacterized protein): marker via orthology, IEA based on KLK10 (Hsa)
- CG16998 (uncharacterized protein): marker via orthology, IEA based on KLK10 (Hsa)
- CG32270 (uncharacterized protein): marker via orthology, IEA based on KLK10 (Hsa)
- CG32271 (uncharacterized protein): marker via orthology, IEA based on KLK10 (Hsa)
- CG32277 (uncharacterized protein): marker via orthology, IEA based on KLK10 (Hsa)
- CG33177 (uncharacterized protein): marker via orthology, IEA based on PTGES (Hsa)
- CG33178 (uncharacterized protein): marker via orthology, IEA based on PTGES (Hsa)
- CG3795 (uncharacterized protein): marker via orthology, IEA based on KLK10 (Hsa)
- CG9436 (uncharacterized protein): marker via orthology, IEA based on AKR1C3 (Hsa)
- CycD (Cyclin D): implicated via orthology, IEA based on CCND2 (Hsa) | marker via orthology, IEA based on CCND1 (Hsa)
- Det (Deterin): marker via orthology, IEA based on BIRC5 (Hsa)
- Dif (Dorsal-related immunity factor): implicated via orthology, IEA based on RELA (Hsa)
- dl (dorsal): implicated via orthology, IEA based on RELA (Hsa)
- Egfr (Epidermal growth factor receptor): marker via orthology, IEA based on ERBB2 (Hsa), ERBB3 (Hsa); IEA based on ERBB2 (Hsa), ERBB4 (Hsa)
- Fak (Focal adhesion kinase): marker via orthology, IEA based on PTK2 (Hsa)
- inaC (inactivation no afterpotential C): marker via orthology, IEA based on PRKCA (Hsa)
- kay (kayak): marker via orthology, IEA based on FOSL1 (Hsa)
- Mgstl (Microsomal glutathione S-transferase-like): marker via orthology, IEA based on PTGES (Hsa)
- Np (Notopleural): marker via orthology, IEA based on ST14 (Hsa)
- p53 (p53): marker via orthology, IEA based on TP53 (Hsa)
- Pak (p21-activated kinase): implicated via orthology, IEA based on PAK2 (Hsa)
- Pkc53E (Protein C kinase 53E): marker via orthology, IEA based on PRKCA (Hsa)
- Pvr (PDGF- and VEGF-receptor related): marker via orthology, IEA based on FLT1 (Hsa)
- Rbf2 (Retinoblastoma-family protein 2): marker via orthology, IEA based on RB1 (Hsa)
- Sb (Stubble): marker via orthology, IEA based on ST14 (Hsa)
- sima (similar): marker via orthology, IEA based on HIF1A (Hsa)
- Src42A (Src oncogene at 42A): implicated via orthology, IEA based on SRC (Hsa)
- Stat92E (Signal-transducer and activator of transcription protein at 92E): marker via orthology, IEA based on STAT5A (Hsa)
- Timp (Tissue inhibitor of metalloproteases): marker via orthology, IEA based on TIMP2 (Hsa), TIMP4 (Hsa)
- Top2 (Topoisomerase 2): marker via orthology, IEA based on TOP2A (Hsa)

Disease: ductal carcinoma in situ
A breast carcinoma in situ that is characterized by being non-invasive, not having spread outside of the duct into the surrounding breast tissue, has material basis in abnormally proliferating cells, derives from epithelial cells.
Identifier: DOID:0060074
Synonyms: DCIS; ductal breast carcinoma in situ; Intraductal Carcinoma; intraductal carcinomas; noninfiltrating intraductal carcinoma; noninfiltrating intraductal carcinomas
Parent terms: is a breast carcinoma in situ; is a Ductal Carcinoma
Child terms with annotated genes: mammary Paget's disease (1)
